# Absent Trophoblast Giant Cells MP:0001714

Organism: Mus musculus
Source: Enrichr library MGI Mammalian Phenotype Level 4 2024
Set type: genes associated with a phenotype
Resource: http://www.informatics.jax.org/

Genes (12):
Birc5, Brca1, Cdx2, Dnm1l, Eomes, Exosc2, Fzr1, Rybp, Sall4, Senp2, Tead4, Vps4b
